Disease: thrombocytopenia 7
Species: Homo sapiens
Database: GenCC gene-disease validity submissions
Identifier: MONDO:0030867

Genes (1):
- IKZF5 (IKAROS family zinc finger 5): moderate (autosomal dominant, ClinGen) PMID:10978333 PMID:31217188; strong (autosomal dominant, Labcorp Genetics (formerly Invitae)) PMID:22674643 PMID:31217188; strong (autosomal dominant, PanelApp Australia) PMID:31217188
